Term: fructose-1,6-bisphosphatase deficiency
Species: Homo sapiens
Database: DISEASES (Jensen lab), knowledge channel; confidence from 1 to 5
Description: A carbohydrate metabolic disorder that has material basis in a deficiency of fructose-1,6-bisphosphatase resulting in hypoglycemia and metabolic acidosis on fasting due to insufficient fructose bisphosphatase for gluconeogenesis.
Identifier: DOID:5204
Synonyms: autosomal recessive fructose 1,6-diphosphatase deficiency; Baker-Winegrad disease; FBP1D; fructose-1,6-bisphosphatase deficiencies; fructose-1,6-diphosphatase deficiencies; fructose-1,6-diphosphatase deficiency
Parent terms: is a carbohydrate metabolic disorder; is a Fructose Metabolism, Inborn Errors

Genes annotated directly (1):
- ALDOB (aldolase, fructose-bisphosphate B): confidence 5, MedlinePlus
